resistance to chemicals: increased (limonene)
Saccharomyces cerevisiae S288C, Saccharomyces Genome Database phenotype annotations

Parent terms: is a resistance to chemicals: increased

Genes whose perturbation gives this phenotype (2):
- TCB3 (Tcb3p): gain of function, classical genetics PMID:25746998
- TCB2 (tricalbin): null, classical genetics PMID:25746998
